D-glucose transmembrane transporter activity
Danio rerio, Gene Ontology annotations

Enables the transfer of the D-enantiomer of the hexose monosaccharide glucose from one side of a membrane to the other.

Identifier: GO:0055056
Parent terms: is a hexose transmembrane transporter activity
Child terms with annotated genes: D-glucose:proton symporter activity (1); D-glucose:sodium symporter activity (1)
Aspect: molecular function
Evidence codes: IBA biological aspect of ancestor; IDA direct assay; IEA electronic annotation

Genes annotated directly (7):
- fdft1 (farnesyl-diphosphate farnesyltransferase 1): enables, IEA
- slc2a11b (solute carrier family 2 member 11b): enables, IBA; IEA
- slc2a13b (solute carrier family 2 member 13b): enables, IDA PMID:21123760
- slc2a15a (solute carrier family 2 member 15a): enables, IBA; IEA
- slc2a1b (solute carrier family 2 member 1b): enables, IDA PMID:21123760; IBA
- slc2a6 (solute carrier family 2 member 6): enables, IDA PMID:21123760
- slc2a9l2 (solute carrier family 2 member 9, like 2): enables, IEA

Genes annotated directly: enables, IBA (6):
- slc2a10 (solute carrier family 2 member 10)
- slc2a12 (solute carrier family 2 member 12)
- slc2a3a (solute carrier family 2 member 3a)
- slc2a9l1 (solute carrier family 2 member 9, like 1)
- slc2a11a (solute carrier family 2 member 11a)
- slc2a1c (solute carrier family 2 member 1c)

Further genes annotated to more specific terms (2):
- slc45a1 (solute carrier family 45 member 1)
- slc60a2b (solute carrier family 60 member 2b)
